Organism: Danio rerio
Source: ZFIN single-gene phenotypes, by affected structure or process
Aspect: biological process

Genes whose perturbation gives this phenotype (1):
- rac2 (Rac family small GTPase 2): (disrupted) WT + MO1-rac2 + MO2-rac2 ZDB-PUB-200403-146

Further genes annotated to more specific terms (18):
- c3a.1 (complement C3a, tandem duplicate 1)
- ccl25a (C-C motif chemokine ligand 25a)
- cftr (CF transmembrane conductance regulator)
- chd7 (chromodomain helicase DNA binding protein 7)
- clint1a (clathrin interactor 1a)
- csf1ra (colony stimulating factor 1 receptor, a)
- duox (dual oxidase)
- il1b (interleukin 1, beta)
- lta4h (leukotriene A4 hydrolase)
- nsmaf (neutral sphingomyelinase (N-SMase) activation associated factor)
- p2rx7 (purinergic receptor P2X, ligand-gated ion channel, 7)
- sbds (SBDS ribosome maturation factor)
- snapc1b (small nuclear RNA activating complex, polypeptide 1b)
- socs1a (suppressor of cytokine signaling 1a)
- spint1a (serine peptidase inhibitor, Kunitz type 1 a)
- tnfaip3 (tumor necrosis factor, alpha-induced protein 3)
- trim33 (tripartite motif containing 33)
- zbtb17 (zinc finger and BTB domain containing 17)

Phenotype: leukocyte migration
The movement of a leukocyte within or between different tissues and organs of the body.
Identifier: GO:0050900
Synonyms: immune cell migration; immune cell trafficking; leucocyte migration; leucocyte trafficking; leukocyte trafficking
Parent terms: is a immune system process; is a cell migration
Child terms with annotated genes: leukocyte migration involved in inflammatory response (1); leukocyte chemotaxis (9); mononuclear cell migration (10); myeloid leukocyte migration (14)
